Organism: Mus musculus (genes given as human orthologs)
Source: Harmonizome dataset MPO Gene-Phenotype Associations
Set type: phenotype
Association: gene-phenotype associations from phenotyping studies of knockout mice
Measurement: association by various assays depending on phenotype

Genes (17):
BRAF DLG1 EGFR ERF FANCL HDAC8 HELLS HS3ST1 KRT8 LIN28A MARK2 PEX2 PICALM PLAG1 RAF1 SCRIB XBP1

Set: decreased embryo weight
reduced weight of an embryo compared to littermates or other controls (sensu Mus: up to E14, or the completion of organogenesis) (Mammalian Phenotype Ontology, MP_0009429)
Link: http://www.informatics.jax.org/searches/Phat.cgi?id=MP:0009429
